# GOMF_CALCIUM_MONOATOMIC_CATION_ANTIPORTER_ACTIVITY

Organism: Homo sapiens
Source: MSigDB 2026.2.Hs, GO molecular function

calcium:monoatomic cation antiporter activity

Members (14):
- SLC30A10 (solute carrier family 30 member 10)
- SLC30A1 (solute carrier family 30 member 1)
- SLC24A3 (solute carrier family 24 member 3)
- SLC8A2 (solute carrier family 8 member A2)
- SLC24A1 (solute carrier family 24 member 1)
- GHITM (growth hormone inducible transmembrane protein)
- TMEM65 (transmembrane protein 65)
- SLC8B1 (solute carrier family 8 member B1)
- SLC24A2 (solute carrier family 24 member 2)
- SLC24A4 (solute carrier family 24 member 4)
- LETM1 (leucine zipper and EF-hand containing transmembrane protein 1)
- SLC8A1 (solute carrier family 8 member A1)
- SLC8A3 (solute carrier family 8 member A3)
- SLC24A5 (solute carrier family 24 member 5)

Exact source: GO:0015368
